Gene set: L1236
Species: Homo sapiens
Database: Harmonizome dataset CCLE Cell Line Gene Expression Profiles
Description: cell line derived from haematopoietic_and_lymphoid_tissue (Cancer Cell Line Encyclopedia)
Set type: cell line
Association: gene-cell line associations by differential expression of gene across cell lines
Measurement: gene expression by microarray

High expression (676):
NDST4, ANKRD55, MARCO, PHF24, EDDM3B, TRIM15, KCNJ1, MAGEB4, CMA1, KRT27, ATG3, RPUSD3, CTNS, TTLL5, CES4A, PATL2, ALOX15, SLC12A5, KRT3, IL4I1, APBA1, EOMES, EDDM3A, DNAI3, HS6ST3,
CST11, COPA, VAMP7, SELENOK, LTA, TULP2, ZFHX3, DENND4A, ZBTB37, EPHB1, CMSS1, MAOA, RASGRP1, SRPK2, PRIM1, MCOLN2, TTC39B, CAMKMT, VWA3B, SLC16A4, PPIP5K1, TOR1A, ATP5PF, SNRNP27, LINC02381,
CDAN1, COX11, RAP1GDS1, DYNC2LI1, H3C4, ARK2C, CYP19A1, TBX19, VASH2, FCER1A, ZNF267, UGT2B17, IL4, ADAMTSL2, SLC5A11, CYSLTR2, TMEM52B, CYP4Z1, LOC100505474, SIGLECL1, GZMH, SLC35F3, PRKCE, SNAP47, LOC100506172,
LAMC3, ZBTB24, LOC541472, GRM5, LHX9, KIF2A, ICMT-DT, BATF3, EDNRA, TMPRSS13, C17orf58, HERC3, WDR75, LYPLAL1, CMC1, TRIM10, CHRNA6, TNIP3, LRRC52, CACNA1D, ADORA3, IL5RA, TAS1R1, SH2D1B, IL13,
CD86, PPP1R3A, LOC100507634, LOC100507516, GC, WNT8A, LINC02145, ARL6IP5, NKAPP1, SEC23B, SMAD5-AS1, RBM27, CEP72, TBXT, CLEC16A, IL1R2, NACA4P, TNN, LRRC8C-DT, IER5, RNF125, HADHB, RINT1, C9orf78, CD99P1,
MVB12B, CD40, CLIC2, CCR7, EMX1, FGFBP3, TNF, TEX29, LINC01554, PLCL1, LOC100505478, SNX2, RAB3C, BSN-DT, HOMER2, LINC00184, MYLIP, NICN1, SH2D2A, H2BC7, PTGER4, LRRC63, HELQ, TOR1B, ATF3,
NCF2, ZNF541, MPHOSPH6, HSPA6, SUGT1, MGST3, CENPBD1P, NIPA1, BATF, TNIP2, ATXN7, SLC4A1AP, CD58, LRRC47, AKAP13, RAB7A, ISLR, NACA2, TTPAL, CACNA1G, MBD2, USP46, EIPR1, POU2F3, DNAI1,
CD200R1, CYP21A2, USP2, TNFRSF11A, ZFYVE1, REPS2, RNLS, GPATCH11, DXO, CELF1, SGPL1, DRC9, KIF5A, TIMCC, HDAC3, ARHGEF3, TAP1, CYP1B1-AS1, C4orf54, NACA, CMTR1, C21orf91-OT1, UBE2D3, SMPX, PSMD6,
YPEL5, ASNSD1, H2BC6, H4C8, ZBTB39, TSC22D3, HAAO, RAP1A, ABHD6, SLAMF1, CPOX, CSF1, TRNT1, GPSM3, LOC100272217, PECAM1, PABIR1, SLC13A4, GTF2H4, MICU3, CASQ1, COMMD1, GAB2, AHCYL1, LOC143188,
CCL17, MIR155HG, LOC100505609, CCR4, PRR5L, SGCZ, INHBE, SLC6A13, CEBPZ, HTRA2, NR6A1, TRMT1L, CEP15, CELF6, C6orf47, BRCC3, H2BC12, FAM13A-AS1, LOC400794, C3orf18, IL13RA1, H2BC9, ATF5, CHST7, SMPD3,
RYBP, NSL1, CRIPT, MRPL32, RGS1, CRBN, TBC1D13, STEAP3, SACM1L, CD80, POU6F2, FCER2, ILRUN, AK8, KIF6, RALB, H2AC17, TBL1Y, IL33R, SLC26A4, RPAP3, GALM, ELMO2, POU2AF3, EMC3,
CFAP91, CXCL10, CSNK2B, LY6G5C, U2AF1L4, FAM178B, ARPC5L, DNAJC18, NEUROG2, TP53BP2, SHMT2, LOC643085, DHDH, NKAP, KCNN1, MPHOSPH10, PSMB8, LOC284648, JAK2, TOP1, PIP5K1B, WDFY4, VRK3, DCTN2, PHAX,
HDIP1, LOC100505718, AGAP2, TRAV6, AAA1, CCNG2, ANK2, PRORSD1P, CSF2, PTPRT, RECQL, HADHA, LINC01816, TBC1D22B, LINC00305, IL10RA, GYS2, TTC29, RP1, TNNC2, HELB, SLC2A6, ANKEF1, MTMR10, WNT5B,
BRD7, SYNPO2L, TARBP1, MAP3K20-AS1, KLHL1, CBLN3, PTGES3, PUS10, CPSF3, SPTB, PDCD1LG2, CXCL13, JAM2, PECR, GLE1, GPR15, LPIN2, PTP4A3, IRF5, IL18R1, KRABD5, SF3B6, TRAF3IP3, PPP1R12B, GOLIM4,
AKIRIN1, FANCE, TARS2, UTP4, CFLAR, APLF, OR2B6, MDH1, MAPK3, SAR1B, CBL, H2BC3, MAPRE2, H2BC10, REG1CP, ONECUT2, A1BG, TCP11, LINC00158, PSMD12, RPA4, NOL10, SCNN1D, H1-2, ETNK1,
LINC00515, AFG2B, HOXC5, IZUMO4, ODAD1, H2BC17, IL36R, GPR132, HINFP, NOX5, PRRT3, MROH8, AGPAT3, REXO4, ATP1A4, MRPL39, NIM1K, PPP1R3F, MORC1, CCNT1, DYNC1LI1, TMEM217, CACNG3, ABCA13, XKR4,
SLC12A1, SPACDR, IL3, SLC4A5, TRAPPC4, ADPRH, BIRC3, C3orf38, ASB3, LGALS9, EMILIN2, ST20, STAT6, CACYBP, ENOX2, SLC39A8, TBC1D4, RTL5, CD5L, CYSLTR1, GNG2, ALOX12B, ANKFN1, ZNF691, FAS,
CAMK4, MIR17HG, NECAP2, ETF1, CCL1, FXN, PTPN5, HNRNPLL, NSDHL, ZBTB26, DOK1, CACHD1, MTIF2, MAGEB2, PPCDC, BMP10, OCEL1, RGS14, TP73, EEFSEC, MAP3K8, JPH4, RGS16, ARID5A, GYG1,
TRAPPC12, BCAS1, HOXD11, CCL18, SOCS1, ST7, TCEANC2, ETV7, PMAIP1, PNO1, THOC7, RDH16, TMEM170A, ABCD2, IPO11, RAB9A, ACOT8, NEMP1, RGS2, RRN3P2, PDK3, RNF19B, GNG5, ZNF460, HOXD13,
EXOC8, RAB33A, CIMAP1C, RNF32, FASTKD5, GON4L, RCL1, TPRG1, CHRNB3, LRSAM1, PIGY, UBXN2A, C1orf53, SRBD1, HIBCH, DHRS2, DEPP1, ASB6, CCT4, SORL1, SNPH, POLG2, DHX16, IFT25, MYCL,
GSTM4, CSNK2A2, HSD3B1, MUCL3, TMEM63C, HLA-F-AS1, ZNF800, CIB4, IFT57, ESCO1, PSMB9, RHEBL1, EIF2AK1, MAGEB1, SCGB3A2, MYOZ2, GNL1, CLNK, PPM1L, FAM209A, NDUFAF7, PIGF, NTRK1, GSTM5, TSPAN33,
ENTREP1, TBCK, SUPT7L, ILDR1, TMCO4, WDR44, CACNA1E, LOC284561, C2CD4B, H3C8, CCL5, LY75, NEU2, UGT2B15, AOC3, ABCF1, SLC25A53, SNX20, LY86-AS1, SRP19, BBOX1, MIR9-1HG, LOC375196, ZDHHC14, CHD1,
CEP350, FNBP1, NABP1, MBLAC1, BCL2L12, TBX21, IL15RA, NFKBIA, MAGI1, ADA, IL4R, C1D, ENPP3, EXO1, RAPSN, LOC284837, LOC100506922, ATN1, RMC1, PAPOLG, SMU1, RAB39B, OST4, PREB, REDIC1,
H3C3, CHAC2, FAM219A, SIK3, GABPA, SPRTN, GDE1, RAB30, CCDC22, BRINP2, PPID, LYSMD2, SNX11, H4C6, GPN1, GLIPR2, WWOX, SLC9A7, GFI1, KCND1, MYOT, WHR1, CISH, PSMA4, PRRC2C,
BCL2L1, CHST2, GALR2, RING1, CXCR3, TIGD2, UGT2B4, LOC731424, LEO1, EIF2B4, BCOR, SEC61B, MMP9, CCL2, MEF2A, TSC22D4, ELF4, LCP2, NR4A3, ZBTB32, PLA2R1, SNAP25, DAXX, NDE1, IL18RAP,
ST20-AS1, KCTD13, CALM2, CD209, ST8SIA4, SH2D1A, LOC100129361, RAB6B, CST1, CCDC62, MCF2, H3C2, SLC39A14, AFTPH, SCN2A, LOC339803, AHI1-DT, ACOXL, TNFRSF9, PLA2G4F, SLC35A5, GRIP1, THOP1, ZBTB43, SERTAD2,
IFT74, FES, NUDT4, TIMM29, IQCB1, CPNE9, MORN2, AOAH, SUMO4, LRRC32, VSTM2L, TSPAN5, SPATA2, GTF3C4, DPH3, TMOD1, DPF2, COL22A1, IGHV4-31, GPANK1, GPR55, COL11A2, H3C1, B3GALT1, STK17A,
ZNF546

Low expression (165):
EDF1, RABL6, UBE2J1, PHPT1, FBXW5, GSTO1, TSPYL1, TRIM37, TRAF2, SLC25A24, RNF149, EIF4EBP1, CEP70, SEC23IP, AHI1, ZNF222, ZNF26, KPNA6, SLC39A10, KRT20, DDHD1, OLIG1, SEPTIN9, MBTPS1, ZNF629,
CTDSP2, TRIM32, GPBP1L1, LARP1, ZNF780A, FNDC3A, MON2, INPP5A, RUSC1, ANKFY1, ZNF697, CCNB1IP1, ZNF823, CTBP2, CIT, RXRA, NAGS, RHEB, TCEAL4, ATPAF1, LZTFL1, ALG14, SCGB1C1, CCER1, RTL6,
FADS1, VPS37B, SYNCRIP, CDC42EP4, TRAF3IP2, MBNL1, PCGF3, BAZ2B, ZNF573, TXNRD1, NXF5, FRS2, BTC, NT5DC3, ZNF235, MAP3K11, PACRGL, CARHSP1, AMOTL2, RNF10, TNKS, USP35, MDGA2, ENTREP3, FAM107B,
SPRY2, PRDX2, TRAK2, ATP2A2, MID1IP1, SLC39A9, LOC100506526, BTBD3, CKAP4, ZNF551, ZNF875, PRDM4, IVNS1ABP, NSAP11, CORO1B, NUMA1, FTH1, TBC1D1, ZMAT2, ZNF302, THSD7B, IGLV5-45, TIMP2, ARPIN, SORCS3,
MNS1, SDCBP, PIGL, SGSM2, UBQLN3, ZFP91, ETS2, MTFR1, ICAM3, HACD3, ZNF223, SPOPL, WWC2, PKP4, ARFIP1, RAB15, PWWP3B, ZNF419, TGIF1, CERS6, RPE, LOC100507221, PON2, MCUB, ZFYVE16,
DIRAS3, MARVELD1, TEX56P, KDELR3, RBPJ, TRIM44, CYP4F11, ZNF268, ZNF441, TECRL, CCDC87, USP40, CBR1, BICC1, EEF1AKMT3, RBM3, CES2, SLC9D1, ZNF426, EFCAB14, ZNF611, FBXO21, SLC17A6, ZNF44, AGAP1,
DGCR2, EEIG1, COX8A, SLC7A11, MT1X, ASB1, PHACTR4, OPA1, MLXIP, TMEM250, ACE2, TM9SF3, ACSS2, ANKLE2, RAB11FIP2
